Picea engelmannii x Picea glauca: curated Gene Ontology annotations
Source: UniProt-GOA
Evidence codes: EXP inferred from experiment; IDA direct assay

(E)-beta-ocimene synthase activity (molecular function, GO:0034768)
- TPS-Far/Oci ((E,E)-alpha-farnesene synthase): enables, IDA PMID:21385377

1,8-cineole synthase activity (molecular function, GO:0102313)
- TPS-Cin (1,8-cineole synthase, chloroplastic): enables, IDA PMID:18854048; enables, EXP PMID:21385377

alpha-farnesene synthase activity (molecular function, GO:0052578)
- TPS-Far/Oci: enables, IDA PMID:21385377

lyase activity (molecular function, GO:0016829)
- TPS-3car1 ((+)-3-carene synthase 1, chloroplastic): enables, IDA PMID:21385377
- TPS-Lonf (Longifolene synthase): enables, IDA PMID:21385377
- TPS-Far/Oci: enables, IDA PMID:21385377
- TPS-Cin: enables, IDA PMID:21385377

green leaf volatile biosynthetic process (biological process, GO:0010597)
- TPS-3car1: involved in, IDA PMID:21385377
- TPS-Lonf: involved in, IDA PMID:21385377
- TPS-Far/Oci: involved in, IDA PMID:21385377
- TPS-Cin: involved in, IDA PMID:21385377

monoterpenoid biosynthetic process (biological process, GO:0016099)
- TPS-3car1: involved in, IDA PMID:21385377
- TPS-Far/Oci: involved in, IDA PMID:21385377
- TPS-Cin: involved in, IDA PMID:21385377

sesquiterpenoid biosynthetic process (biological process, GO:0016106)
- TPS-Lonf: involved in, IDA PMID:21385377
- TPS-Far/Oci: involved in, IDA PMID:21385377
